Organism: Mus musculus
Source: miEAA, miRPathDB GO Biological process mature

microRNAs (1):
- mmu-miR-16-5p

microRNA set: autophagy
